mmu-let-7i-3p
Mus musculus, DIANA-TarBase v9

Targets supported by HITS-CLIP (553):
Nfat5, Ecpas, Tiparp, Ggnbp2, Cpt1a, Sgk1, Polr2b, Dhcr24, Txnip, Ints6l, Cherp, Puf60, Ubr2, Midn, Sec22a, Pank1, Pcmt1, Phlpp2, Zyx, Cry1, Rer1, Dnajb12, Gsk3b, Kpnb1, Shb,
Usp34, Crat, Tsc22d3, Zfp292, Hnrnph3, Chmp2b, Phb2, Uqcrfs1, Zmym3, Kdr, Proz, Tnrc6a, Tpr, Txndc5, Rab43, Smarcd2, Cdk14, Acadl, Mroh1, Efr3a, Aff4, Kbtbd2, Slc5a3, Hacd3, Tbl1xr1,
Peli1, Ctnna1, Zmiz1, Mms19, Sar1b, Hhex, Usp47, Hnrnpk, Mug1, Far1, Gja4, Pnkp, Coq8a, Maip1, Hook3, Nfib, Ctsa, Klf2, Litaf, Rgs5, Gzf1, Rictor, Ldha, Slf1, Itsn1,
Tpp2, Hnrnph1, Tmt1b, Sult1a1, Atf7ip, Cpne2, Wdfy1, Nfil3, Abi1, Cebpb, Tle4, Tor1aip2, Zfp36l2, Sardh, Arhgdia, Slain2, Akirin2, Vcl, Actb, Bhlhe40, Abhd2, Sh3pxd2a, Chmp1a, Cdv3, Oaf,
Nelfb, Stk38l, Ivns1abp, Etnppl, Aco1, Slc25a12, Tln1, Xpo5, Ssh2, Qsox1, Mgst1, Mbnl2, Ahctf1, Mal2, Sult2a8, Cav2, Slc35e2, Kmt2d, Matr3, Pnpla7, Erp44, F2, Anxa2, Celf2, Klf6,
Camk1d, Ywhah, Akap13, Tlr7, Alas2, Atp2a2, Adsl, Cebpz, Myo18a, Aldh1l1, Psmb4, Cp, Tinf2, Plec, Kpna4, Ccdc6, Uqcrc1, Pdk4, Dapk1, Arl4c, Plod1, Itgb1, Ap2s1, Gls, Serpina1a,
Mcfd2, Serpinc1, Psen1, Pcyt2, Clasp2, Phc3, Mrps24, Lsm8, Ap2a2, Ociad2, Rab23, Tmem176a, Uchl3, Pds5a, Tbc1d1, Sh3bgrl2, Gpr39, Setd5, Eif5a2, Mapk1, Atp5f1a, Dpy19l1, Zfp236, Pdcd6ip, Kidins220,
Pitpnm2, Fbxo45, Pcx, Arfgef2, Smap2, Nfxl1, Eif3e, Bcorl1, Upp2, Creb5, Tut7, Rftn1, Ywhaq, Cttnbp2nl, Tent4a, Gtf2h4, Tmem129, Ppara, Cd84, Ubap2l, Git1, Mtcl2, Hsd17b12, Pacs2, Slc16a12,
Hectd1, Atp6v1c1, Hapstr1, Etv3, Slc7a2, Fh1, Secisbp2, Gne, Eea1, Decr1, Stag2, Trmt13, Rps6ka4, Prkcd, Asah2, Tars1, Dctn1, Nol4l, Fnip1, Habp2, Sephs1, Pik3cb, Map3k11, Fn1, Kmt2c,
E2f4, Gcnt2, Tcea3, Atp8a1, Pgap6, Cat, Tgfbr1, Dock7, Lats1, Tlk1, Ppa1, Smarca4, Depdc5, Ip6k2, Lrp1, Sirpa, Ptpn12, Aldh1a7, Tob2, Plxnd1, Mgrn1, Ankrd17, Ep400, Rfx1, Aldh2,
Ppp1cb, Ago2, Acat1, Slc38a4, Gc, Lin7c, Nek6, Faah, Rab18, Snx30, Met, Ghitm, Spred1, Macf1, Mosmo, Prep, Cept1, Sema6a, Rdx, Atp5f1d, Smad2, Picalm, Map2k4, Idh3g, Hnrnpdl,
Sh3kbp1, Myo1f, Fbxo21, Rad21, Tmem184c, Ndor1, Eps8, Ddx17, Trappc10, Tat, Crk, Sp3, Copg1, Setd1a, Unc93b1, Marcks, Raph1, Clpx, Gys2, Shmt2, Flna, Myo5a, Jmjd6, Zbtb7a, Cblc,
Cnot1, Sh3glb1, Mfsd6, Arhgap35, Slc4a7, Uap1l1, Ptafr, Actr1b, Gopc, Med13, Wsb1, Suox, Eef2, Ppp6r1, Tbc1d20, Atp2b1, Ist1, Rnf213, Hmg20a, Lrif1, C9, Tsku, Cggbp1, Tmx4, Scp2,
Slc61a1, Usp15, Ssr1, Tinagl1, Ciapin1, Fbp1, Rbm14, Mllt10, Timp2, Gstz1, Retreg2, Acox1, Srd5a3, Cluh, Slc27a2, Gtf3c3, Tgs1, Ncoa3, Acss2, Lrrc58, Psmb8, Ell2, Appl1, Gan, Lipa,
Selenop, Nab1, Rnf111, Inmt, Ubxn4, Kng1, Gpam, Zfc3h1, Rasgef1b, Gpnmb, Uvrag, Zbtb20, Plcxd2, Atp6v1e1, Os9, Nceh1, Dctn3, Ranbp2, Rexo1, Egfr, Cul4a, Erbb3, Caprin1, Ndrg2, Narf,
Daam1, Fndc3b, Lamb1, Dmxl1, Cops2, Ccdc25, Iars1, Sae1, Lats2, Necap1, Atp1b1, Zfr, Ttc7, Pbld1, Foxo3, Acly, Zfp609, Pcca, Ppp6r3, Hpd, Cdr2l, Chd7, Cebpa, Itih4, Pptc7,
Fam193a, Nup98, Crot, Rlim, Cdk16, Hnf4a, Zranb3, G3bp2, Ola1, Jun, Gfpt1, Eloa, Parg, Tkt, Usp9x, Usp8, Slc66a3, Noazfp, Ppp1r12a, Vcpip1, Zfp36l1, Slc25a13, Rundc1, Cacul1, Ywhag,
Yy1, Dap, Lcor, Iah1, Samd4b, Ppt1, Bahcc1, Atp6v1h, Gmfb, Sptssa, Pum2, Btf3, Nfkbid, Rbm12, Pdlim5, Ugdh, Ddi2, Csrp1, Ipo7, Slc6a6, Zfp710, Rmdn3, Snx18, Pip5k1c, Fos,
Vps41, Lyn, Wwp2, Pced1a, Rab28, Foxp2, Rasal2, Rabac1, Hc, Gpcpd1, Afm, Stat2, Adi1, Taok1, Foxk2, Ccnt1, Atp6v1b2, Prr11, Smad1, Apc, Cgnl1, G3bp1, Lpin2, Lrch3, Lss,
Psmd13, Emc1, Alb, Gcn1, Brd10, Dsg2, Mon1b, Rapgef5, Aldh1a1, Foxp1, Otulinl, Arpc2, Mknk2, Mob4, Sik2, Gspt1, Mrps9, Sema4g, 2510009E07Rik, Hnrnpu, Krt8, Rabgap1, Zdhhc5, Scyl2, Rnf217,
Cox5a, Ptpn6, Hcfc1, Wdr26, Cdk17, Sgsm3, Znfx1, Ralgapb, Zfp91, Vps13d, Actn4, Dkc1, Mfn1, Marf1, Pde4dip, Smchd1, Bcl6, Cic, Grhpr, Celf1, Wtap, Mpv17l, Hagh, Kdelr2, Mtmr12,
Clec5a, BC005537, Tex2, Myo1c, Cdk5rap3, Srrm2, Scly, Wnk1, Arf4, Med25, Arpc1a, Mlec, Inhba, Tmem209, Rhobtb1, Klf10, Foxk1, Pklr, Ptbp3, Alg9, Cdkn1b, Nrros, Eif4g1, Eci2, Trib3,
Plau, Kcmf1, Fmnl2

Targets supported by HITS-CLIP, qCLASH (1):
Cd164

Targets supported by qCLASH (7):
- Cct6a (chaperonin containing TCP1 subunit 6A)
- Herpud1 (homocysteine-inducible, endoplasmic reticulum stress-inducible, ubiquitin-like domain member 1)
- Rasa1 (RAS p21 protein activator 1)
- Rnf225 (ring finger protein 225)
- Rpl5 (ribosomal protein L5)
- Sez6l (seizure related 6 homolog like)
- Trim11 (tripartite motif-containing 11)
